# cellular response to interleukin-1

Organism: Gallus gallus
Source: Gene Ontology annotations
Aspect: biological process
Evidence codes: IEA electronic annotation; ISS sequence or structural similarity

Any process that results in a change in state or activity of a cell (in terms of movement, secretion, enzyme production, gene expression, etc.) as a result of an interleukin-1 stimulus.

Genes annotated directly (1):
- USP10 (ubiquitin specific peptidase 10): involved in, ISS

Genes annotated directly: involved in, IEA (18):
ADAMTS12, ADAMTS7, ANKRD1, CACTIN, DAB2IP, HAS2, HIF1A, HYAL1, HYAL2, HYAL3, MAPK11, MAPK13, MYLK3, NKX3-1, NR1D1, SFRP1, SOX9, TANK

Further genes annotated to more specific terms (13):
A0A8V0YXK2, RPS6KA5, TNIP2, IRAK4, IL1R1, EGR1, IL1RAP, IRAK2, MYD88, TOLLIP, IL1RL2, PLCB1, TRAF6

Identifier: GO:0071347
Synonyms: cellular response to IL-1
Parent terms: is a response to interleukin-1; is a cellular response to cytokine stimulus
Child terms with annotated genes: interleukin-1-mediated signaling pathway (13)
